Organism: Bos taurus
Source: Gene Ontology annotations
Aspect: biological process
Evidence codes: IBA biological aspect of ancestor; IEA electronic annotation; ISS sequence or structural similarity

Genes annotated directly (6):
- PPT1 (palmitoyl-protein thioesterase 1): involved in, IEA; ISS; ISS PMID:8895569
- TGFB1 (transforming growth factor beta 1): involved in, IEA; ISS
- HYAL1 (hyaluronidase 1): involved in, IEA; ISS
- SLIT2 (slit guidance ligand 2): involved in, IBA; IEA
- CGRRF1: involved in, IBA
- HRG (histidine rich glycoprotein): involved in, IEA; ISS

Genes annotated directly: involved in, IEA (43):
- PTPRJ (protein tyrosine phosphatase receptor type J)
- VGLL4 (vestigial like family member 4)
- RERG (RAS like estrogen regulated growth inhibitor)
- RTN4 (reticulon 4)
- RB1 (RB transcriptional corepressor 1)
- NME6 (NME/NM23 nucleoside diphosphate kinase 6)
- BRCA1 (BRCA1 DNA repair associated)
- BMPR2 (bone morphogenetic protein receptor type 2)
- CDKN2A (cyclin dependent kinase inhibitor 2A)
- WT1 (WT1 transcription factor)
- SPHK2 (sphingosine kinase 2)
- DCBLD2 (discoidin, CUB and LCCL domain containing 2)
- FRZB (frizzled related protein)
- SMAD3 (SMAD family member 3)
- PPP1R9B (protein phosphatase 1 regulatory subunit 9B)
- SMARCA2 (SWI/SNF related, matrix associated, actin dependent regulator of chromatin, subfamily a, member 2)
- TSPYL2 (TSPY like 2)
- A0AAF6ZDH4
- HNF4A (hepatocyte nuclear factor 4 alpha)
- SH3BP4 (SH3 domain binding protein 4)
- NAIF1 (nuclear apoptosis inducing factor 1)
- SOX17 (SRY-box transcription factor 17)
- DACT3 (dishevelled binding antagonist of beta catenin 3)
- CDKN2AIP (CDKN2A interacting protein)
- SMARCA4 (SWI/SNF related, matrix associated, actin dependent regulator of chromatin, subfamily a, member 4)
- ADAM15 (ADAM metallopeptidase domain 15)
- GAS1 (growth arrest specific 1)
- CDKN1A (cyclin dependent kinase inhibitor 1A)
- OSGIN1 (oxidative stress induced growth inhibitor 1)
- STK11 (serine/threonine kinase 11)
- DCSTAMP (dendrocyte expressed seven transmembrane protein)
- MYL2 (myosin light chain 2)
- CDKN2D (cyclin dependent kinase inhibitor 2D)
- IP6K2 (inositol hexakisphosphate kinase 2)
- GDF2 (growth differentiation factor 2)
- BMP10 (bone morphogenetic protein 10)
- FHL1 (four and a half LIM domains 1)
- ACVR1B (activin A receptor type 1B)
- MINAR1 (membrane integral NOTCH2 associated receptor 1)
- CYP27B1 (cytochrome P450 family 27 subfamily B member 1)
- PML (PML nuclear body scaffold)
- ACVRL1 (activin A receptor like type 1)
- CCDC85B (coiled-coil domain containing 85B)

Genes annotated directly: involved in, ISS (8):
- BCL6 (BCL6 transcription repressor)
- FBP1 (fructose-bisphosphatase 1)
- HYAL2 (hyaluronidase 2)
- RACK1 (receptor for activated C kinase 1)
- RBBP7 (RB binding protein 7, chromatin remodeling factor)
- SESN2 (sestrin 2)
- TGFB2 (transforming growth factor beta 2)
- TP53 (tumor protein p53)

Genes annotated directly: involved in, ISS; IEA (4):
- INHBA (inhibin subunit beta A)
- DCUN1D3 (defective in cullin neddylation 1 domain containing 3)
- MT3 (metallothionein 3)
- GJA1 (gap junction protein alpha 1)

Complexes and other annotated entities (6):
- partial gene-trap locus 2 transcript variant D: involved in, IEA
- sRNA (ENSBTAG00000048350.1): involved in, IEA
- partial gene-trap locus 2 transcript variant C: involved in, IEA
- partial gene-trap locus 2 transcript variant: involved in, IEA
- partial gene-trap locus 2 variant: involved in, IEA
- partial gene-trap locus 2 transcript variant E: involved in, IEA

Further genes annotated to more specific terms (7):
- CDKL3 (cyclin dependent kinase like 3)
- DIP2B (disco interacting protein 2 homolog B)
- EPHA7 (EPH receptor A7)
- LATS2 (large tumor suppressor kinase 2)
- MAP2 (microtubule associated protein 2)
- PTPRS (protein tyrosine phosphatase receptor type S)
- SEMA3G (semaphorin 3G)

GO term: negative regulation of cell growth
Any process that stops, prevents, or reduces the frequency, rate, extent or direction of cell growth.
Identifier: GO:0030308
Synonyms: down regulation of cell growth; down-regulation of cell growth; downregulation of cell growth
Parent terms: is a regulation of cell growth; is a negative regulation of growth; is a negative regulation of cellular process
Regulates: negatively regulates cell growth
Child terms with annotated genes: negative regulation of axon extension (7); negative regulation of collateral sprouting (2); negative regulation of cell growth involved in contact inhibition (1)
